Organism: Mus musculus
Source: miEAA, miRPathDB GO Biological process mature

microRNAs (1):
- mmu-miR-133b-3p

microRNA set: interaction with symbiont
